# TG(18:3(9Z,12Z,15Z)/22:5(4Z,7Z,10Z,13Z,16Z)/18:3(9Z,12Z,15Z))

Organism: Homo sapiens
Source: Harmonizome dataset HMDB Metabolites of Enzymes
Set type: metabolite
Association: protein-metabolite associations by manual literature curation
Measurement: association by literature curation

Genes (34):
MOGAT3, APOA5, CPT1B, LIPC, LIPF, APOE, PNPLA3, CETP, LIPA, MOGAT2, CPT2, MTTP, PNLIPRP1, P4HB, CEL, MOGAT1, PNLIP, PNPLA4, PNLIPRP2, MGLL, CPT1A, APOC3, LPL, CES1, LIPG,
PLB1, DGAT2, CD36, SLC27A1, APOA1, DGAT1, APOA4, LIPE, APOB

Link: http://www.hmdb.ca/metabolites/HMDB55302
